Organism: Homo sapiens
Source: HGNC gene groups

Members (13):
NAA15 NAA25 NAA60 NAA16 NAA11 NAA10 NAA38 NAA40 NAA35 NAA20 NAA50 NAA80 NAA30

Gene group: N-alpha-acetyltransferase subunits (NAA)
References: PMID:19660095.
Identifier: HGNC group 660
